Organism: Homo sapiens
Source: Probes & Drugs

Targets (8):
- DYRK1A (dual specificity tyrosine phosphorylation regulated kinase 1A): biochemical pActivity 7.43
- CDK5R1 (cyclin dependent kinase 5 regulatory subunit 1): biochemical pActivity 8.52; cellular pActivity 8.52
- CCNA2 (cyclin A2): biochemical pActivity 8.52
- CDK9 (cyclin dependent kinase 9): cellular pActivity 8.24
- CCNA1 (cyclin A1): cellular pActivity 8.52
- CCNT1 (cyclin T1): cellular pActivity 8.24
- CDK5 (cyclin dependent kinase 5): biochemical pActivity 8.52; cellular pActivity 8.52
- CDK2 (cyclin dependent kinase 2): biochemical pActivity 8.52

Compound: MERIOLIN 5
